Organism: Rattus norvegicus
Source: Alliance of Genome Resources disease annotations
Evidence codes: IEA electronic annotation

Associated genes (1):
- Slc25a26 (solute carrier family 25 member 26): implicated via orthology, IEA based on CG4743 (Dme), SLC25A26 (Hsa)

Disease: combined oxidative phosphorylation deficiency 28
A combined oxidative phosphorylation deficiency that has material basis in homozygous or compound heterozygous mutation in the SLC25A26 gene on chromosome 3p14.1.
Identifier: DOID:0111470
Synonyms: COXPD28; neonatal severe cardiopulmonary failure due to mitochondrial methylation defect
Parent terms: is a autosomal recessive disease; is a combined oxidative phosphorylation deficiency
